transforming growth factor beta receptor superfamily signaling pathway
Macaca mulatta, Gene Ontology annotations

The series of molecular signals initiated by an extracellular ligand binding to a member of the transforming growth factor receptor superfamily, and ending with the regulation of a downstream cellular process, e.g. transcription.

Identifier: GO:0141091
Synonyms: TGF-beta receptor superfamily signaling pathway; TGF-beta receptor superfamily signalling pathway; TGFbeta receptor superfamily signaling pathway; TGFbeta receptor superfamily signalling pathway; transforming growth factor beta receptor superfamily signalling pathway
Parent terms: is a cell surface receptor protein serine/threonine kinase signaling pathway
Child terms with annotated genes: transforming growth factor beta receptor signaling pathway (61); BMP signaling pathway (56); activin receptor signaling pathway (22)
Aspect: biological process
Evidence codes: IEA electronic annotation

Genes annotated directly: involved in, IEA (13):
SMAD6, SMAD7, TGFB2, SMAD9, SMAD4, SMAD1, SMAD5, TGFBR2, SMAD3, TGFB1, ACVR1C, SMAD2, TGFB3

Further genes annotated to more specific terms (101):
ACVR1, ACVR1B, ACVR2A, ACVR2B, ACVRL1, ADAM9, AMHR2, APPL1, APPL2, ARRB2, ATF2, BMP10, BMP2, BMP4, BMP5, BMP6, BMP7, BMP8B, BMPER, BMPR1A, BMPR1B, BMPR2, CCN3, CDC45, CDH5,
CFC1, CHRD, CITED2, COL1A2, COL3A1, CRIPTO, DAB2, DDX5, DLX3, DLX5, DUSP22, EID2, ENG, FBN3, FERMT2, FOS, FOXH1, FSHB, GCNT2, GDF1, GDF11, GDF2, GDF3, GDF5, GDF6,
GDF7, HFE, HIVEP1, HJV, HPGD, INHBA, INHBB, ITGB5, JUN, LOC697008, LOC699676, LOC709988, LOC718677, LRRC32, LTBP2, LTBP3, MAPK3, MEGF8, MSTN, NFIA, NLK, NODAL, NOG, PDCD4, PTPRK,
PXN, RGCC, RGMA, RGMB, SACK1G, SCUBE1, SCUBE2, SCUBE3, SIRT1, SLC39A5, SMURF1, SPI1, SRC, STAT3, TGFBR1, TGFBR3, TGFBR3L, TMEM100, TMEM119, USP15, USP9X, WFIKKN1, WFIKKN2, ZFYVE9, ZMIZ1,
ZYX
